# apoptotic process

Organism: Candida albicans SC5314
Source: Gene Ontology annotations
Aspect: biological process
Evidence codes: IMP mutant phenotype

A programmed cell death process which begins when a cell receives an internal (e.g. DNA damage) or external signal (e.g. an extracellular death ligand), and proceeds through a series of biochemical events (signaling pathway phase) which trigger an execution phase. The execution phase is the last step of an apoptotic process, and is typically characterized by rounding-up of the cell, retraction of pseudopodes, reduction of cellular volume (pyknosis), chromatin condensation, nuclear fragmentation (karyorrhexis), plasma membrane blebbing and fragmentation of the cell into apoptotic bodies. When the execution phase is completed, the cell has died.

Genes annotated directly (4):
- BIR1: acts upstream of or within, IMP PMID:34197920
- SRR1 (Srr1p): acts upstream of or within, IMP PMID:23584995
- MCA1 (Ca(2+)-dependent cysteine protease): acts upstream of or within, IMP PMID:19049890; IMP PMID:21415530
- CAP1 (DNA-binding transcription factor): acts upstream of or within, IMP PMID:23517286

Further genes annotated to more specific terms (7):
- AIF1
- CAALFM_C208100WA (uncharacterized protein)
- CAALFM_C403190WA (uncharacterized protein)
- CAALFM_C500280CA (ribonuclease)
- CPD2
- IRE1 (bifunctional endoribonuclease/protein kinase)
- MOH1 (Moh1p)

Identifier: GO:0006915
Synonyms: apoptotic cell death; apoptotic programmed cell death; programmed cell death by apoptosis
Parent terms: is a programmed cell death
Child terms with annotated genes: apoptotic mitochondrial changes (4); apoptotic signaling pathway (2); execution phase of apoptosis (1)
